Organism: Pseudomonas aeruginosa PAO1
Source: Gene Ontology annotations
Aspect: molecular function
Evidence codes: IBA biological aspect of ancestor

Genes annotated directly (2):
- PA3308 (RNA polymerase-associated protein RapA): enables, IBA
- PA0799 (helicase): enables, IBA

GO term: chromatin binding
Binding to chromatin, the network of fibers of DNA, protein, and sometimes RNA, that make up the chromosomes of the eukaryotic nucleus during interphase.
Identifier: GO:0003682
Parent terms: is a binding
